Gene list: ion transmembrane transport (GO:0034220)
Species: Caenorhabditis elegans
Database: WormEnrichr library GO Biological Process GeneRIF Predicted zscore
Set type: genes predicted for the term from their co-expression with genes already linked to it

Genes (200):
nep-21, amt-3, inx-1, gbb-2, rgs-6, lim-9, egl-21, jip-1, nlp-99, unc-77, cest-19, pitp-1, qui-1, lim-4, F21D12.3, mfsd-6, mpz-1, kcnl-3, cah-6, sbt-1, R02D5.6, scd-2, marc-5, R13H7.2, sto-2,
nssp-60, unc-2, gar-3, T06G6.3, ptp-3, F10E7.9, ilys-4, H10E21.5, T28D6.5, sipa-1, rga-6, rhgf-1, lgc-39, lgc-4, cmk-1, unc-103, ser-2, cab-1, cdka-1, lgc-38, tyra-3, C29H12.6, F54E4.3, ubc-17, znf-474,
snt-4, ccb-1, madd-4, frm-8, ckr-1, K05F1.6, unc-41, gcy-32, tsp-7, nhr-158, twk-17, mec-2, dgk-5, npr-2, srsy-2, tbc-18, flp-9, F32B5.7, arcp-1, T27A10.2, sng-1, unc-86, W05H12.1, K09E4.4, dop-2,
nssp-70, rbf-1, Y106G6G.2, nhr-1, tmem-132, lgc-56, cah-2, apt-9, kin-1, C26D10.6, unc-46, twk-43, unc-18, che-11, npr-18, lron-5, mec-1, lge-1, acr-12, T28D6.4, DH11.5, ZC443.4, F57C7.4, sad-1, unc-79,
frm-3, F44G4.7, syd-1, aex-3, glr-5, pdfr-1, plc-1, oig-8, K02F2.5, slo-1, kcnl-1, abts-3, ptl-1, unc-9, nrsn-1, gpr-158, trk-1, pdf-1, unc-14, daf-37, unc-58, nlp-21, bam-2, gar-2, gcy-8,
jnk-1, xbx-9, snet-1, kin-2, bug-1, avr-14, npr-16, ncx-4, C06E7.2, acr-2, mec-3, pde-1, C34B4.3, pgal-1, egl-2, unc-43, dop-5, kin-29, sphr-1, rab-3, cutl-15, ida-1, unc-13, ilcr-1, unc-1,
flp-1, klp-13, F28E10.1, clip-1, che-12, nep-11, shk-1, unc-36, F54G2.1, Y73F8A.5, unc-17, T12A7.2, unc-104, unc-10, kvs-2, clh-2, inpp-1, cpna-5, lron-14, exp-2, npr-29, unc-25, glc-3, pde-4, H11E01.3,
unc-80, ZK265.7, tpan-1, mec-7, cha-1, unc-8, pll-1, nrx-1, mec-18, slo-2, unc-47, degt-1, acy-2, acy-1, tag-180, C50D2.2, pghm-1, mec-9, ZC581.9, tbc-16, fmil-1, lgc-58, Y6B3B.7, nca-2, mec-17
